cerebral cavernous malformation
Homo sapiens, Alliance of Genome Resources disease annotations

A cerebrovascular disease that is characterized by dilated blood-filled capillaries lacking structural support.

Identifier: DOID:0060669
Synonyms: brain cavernous hemangioma; brain cavernous hemangiomas; CAM; Cavernous Angioma, Central Nervous System; Cavernous Angiomatous Malformation; cavernous angiomatous malformations
Parent terms: is a cavernous hemangioma; is a central nervous system hemangioma; is a cerebrovascular disease; is a Central Nervous System Vascular Malformations
Child terms with annotated genes: Familial Cerebral Cavernous Malformation (4)
Evidence codes: IAGP association of genotype and phenotype; IEA electronic annotation; IEP expression pattern

Associated genes (18):
- STK24 (serine/threonine kinase 24): implicated via orthology, IEA based on gck-1 (Cel)
- CDC42BPB (CDC42 binding protein kinase beta): implicated via orthology, IEA based on mrck-1 (Cel)
- KDR (kinase insert domain receptor): marker, IEP PMID:11220380
- ACE (angiotensin I converting enzyme): implicated, IAGP PMID:20488708
- MAP3K3 (mitogen-activated protein kinase kinase kinase 3): implicated, IAGP
- KRIT1 (KRIT1 ankyrin repeat containing): implicated via orthology, IEA based on Krit1 (Mmu), kri-1 (Cel) | implicated, IAGP PMID:14755725; IAGP PMID:15079030
- PIK3CA (phosphatidylinositol-4,5-bisphosphate 3-kinase catalytic subunit alpha): implicated, IAGP
- PDCD10 (programmed cell death 10): implicated via orthology, IEA based on ccm-3 (Cel)
- STK25 (serine/threonine kinase 25): implicated via orthology, IEA based on gck-1 (Cel)
- STK26 (serine/threonine kinase 26): implicated via orthology, IEA based on gck-1 (Cel)
- CCM2 (CCM2 scaffold protein): implicated via orthology, IEA based on ccm2 (Dre)
- CDC42 (cell division cycle 42): implicated via orthology, IEA based on cdc-42 (Cel)
- RNF213 (ring finger protein 213): implicated via orthology, IEA based on rnf213a (Dre)
- PTEN (phosphatase and tensin homolog): marker, IEP PMID:19061355
- PON1 (paraoxonase 1): implicated, IAGP PMID:26122242
- FLT1 (fms related receptor tyrosine kinase 1): marker, IEP PMID:11220380
- CDC42BPG (CDC42 binding protein kinase gamma): implicated via orthology, IEA based on mrck-1 (Cel)
- CDC42BPA (CDC42 binding protein kinase alpha): implicated via orthology, IEA based on mrck-1 (Cel)

Further genes annotated to more specific terms (1):
PTGIS
